# Drowsiness

Organism: Homo sapiens
Source: Human Phenotype Ontology gene annotations

Abnormal feeling of sleepiness or difficulty staying awake.

Genes with this phenotype in their diseases (35):
- ABCC8 (ATP binding cassette subfamily C member 8): hypoglycemia, leucine-induced (OMIM:240800); Autosomal dominant hyperinsulinism due to SUR1 deficiency (ORPHA:276575, frequent)
- ASL (argininosuccinate lyase): Argininosuccinic aciduria (ORPHA:23, frequent)
- ATP1A2 (ATPase Na+/K+ transporting subunit alpha 2): migraine, familial hemiplegic, 2 (OMIM:602481)
- CACNA1A (calcium voltage-gated channel subunit alpha1 A): Benign paroxysmal torticollis of infancy (ORPHA:71518, frequent); migraine, familial hemiplegic, 1 (OMIM:141500)
- FBP1 (fructose-bisphosphatase 1): Fructose-1,6-bisphosphatase deficiency (ORPHA:348, occasional)
- FDXR (ferredoxin reductase): multiple mitochondrial dysfunctions syndrome 9B (OMIM:620887, 1/1)
- GFAP (glial fibrillary acidic protein): Alexander disease (OMIM:203450, 1/1)
- HMGCL (3-hydroxy-3-methylglutaryl-CoA lyase): 3-hydroxy-3-methylglutaric aciduria (OMIM:246450, 13/34)
- HNF1A (HNF1 homeobox A): Hyperinsulinism due to HNF1A deficiency (ORPHA:324575, frequent)
- HNF4A (hepatocyte nuclear factor 4 alpha): Congenital hyperinsulinism due to HNF4A deficiency (ORPHA:263455, very frequent)
- INPP4A (inositol polyphosphate-4-phosphatase type I A): neurodevelopmental disorder with growth impairment, quadriparesis, and poor or absent speech (OMIM:621354, 1/17)
- KCNJ11 (potassium inwardly rectifying channel subfamily J member 11): Autosomal dominant hyperinsulinism due to Kir6.2 deficiency (ORPHA:276580, frequent)
- LONP1 (lon peptidase 1, mitochondrial): Pyruvate dehydrogenase E1-alpha deficiency (ORPHA:79243, occasional)
- MAN2B1 (mannosidase alpha class 2B member 1): Alpha-mannosidosis, infantile form (ORPHA:309282, occasional); Alpha-mannosidosis, adult form (ORPHA:309288, occasional)
- MAN2B2 (mannosidase alpha class 2B member 2): Congenital disorder of glycosylation, type 1EE (OMIM:621140, 1/1)
- MT-CYB (mitochondrially encoded cytochrome b): Histiocytoid cardiomyopathy (ORPHA:137675, occasional)
- MTRR (5-methyltetrahydrofolate-homocysteine methyltransferase reductase): Methylcobalamin deficiency type cblE (ORPHA:2169, frequent)
- NAGS (N-acetylglutamate synthase): Hyperammonemia due to N-acetylglutamate synthase deficiency (ORPHA:927, occasional)
- NDUFS8 (NADH:ubiquinone oxidoreductase core subunit S8): mitochondrial complex I deficiency, nuclear type 2 (OMIM:618222, 1/1)
- OTC (ornithine transcarbamylase): Ornithine transcarbamylase deficiency (ORPHA:664, frequent)
- PCK1 (phosphoenolpyruvate carboxykinase 1): Phosphoenolpyruvate carboxykinase deficiency (ORPHA:2880, occasional)
- PCK2 (phosphoenolpyruvate carboxykinase 2, mitochondrial): Phosphoenolpyruvate carboxykinase deficiency (ORPHA:2880, occasional)
- PDHA1 (pyruvate dehydrogenase E1 subunit alpha 1): Pyruvate dehydrogenase E1-alpha deficiency (ORPHA:79243, occasional)
- PIGG (phosphatidylinositol glycan anchor biosynthesis class G (EMM blood group)): Early-onset epilepsy-intellectual disability-brain anomalies syndrome (ORPHA:488635, occasional)
- PPP2R5C (protein phosphatase 2 regulatory subunit B'gamma): Houge-Janssens syndrome 4 (OMIM:621185, 1/15)
- PTS (6-pyruvoyltetrahydropterin synthase): 6-pyruvoyl-tetrahydropterin synthase deficiency (ORPHA:13, occasional)
- SGSM3 (small G protein signaling modulator 3): autosomal recessive intellectual developmental disorder 84 (OMIM:620401, 1/1)
- SLC13A3 (solute carrier family 13 member 3): leukoencephalopathy, acute reversible, with increased urinary alpha-ketoglutarate (OMIM:618384, 2/2)
- SLC19A3 (solute carrier family 19 member 3): Infantile spasms-psychomotor retardation-progressive brain atrophy-basal ganglia disease syndrome (ORPHA:263410, frequent)
- SLC25A13 (solute carrier family 25 member 13): Citrullinemia type II (ORPHA:247585, frequent)
- SPR (sepiapterin reductase): Dopa-responsive dystonia due to sepiapterin reductase deficiency (ORPHA:70594, frequent)
- THRA (thyroid hormone receptor alpha): congenital nongoitrous hypothyroidism 6 (OMIM:614450)
- UBAP2L (ubiquitin associated protein 2 like): neurodevelopmental disorder with impaired language, behavioral abnormalities, and dysmorphic facies (OMIM:620494, 2/2)
- UCP2 (uncoupling protein 2): Hyperinsulinism due to UCP2 deficiency (ORPHA:276556, frequent)
- ZNHIT3 (zinc finger HIT-type containing 3): PEHO syndrome (ORPHA:2836, very frequent)

Identifier: HP:0002329
Synonyms: Abnormal drowsiness; Sleepiness; Sleepy; Somnolence
Parent terms: is a Reduced consciousness
